microRNA set: mir-204
Species: Rattus norvegicus
Database: miEAA, miRBase Family precursor

microRNAs (2):
- rno-mir-204
- rno-mir-211
